Organism: Homo sapiens
Source: Harmonizome dataset DepMap CRISPR Gene Dependency
Set type: cell line
Association: gene-cell line associations by sensitivity of cell line to gene knockdown
Measurement: relative cell proliferation

Genes (360):
MTA3 SALL1 F2RL1 SYNRG SNAI1 CRB3 TJP1 GBE1 MECOM MIDEAS TLE1 SOX5 TRIM42 LIMA1 GPAA1 ACSM6 MMP2 RHPN2 ZNRF3 ABI1 AP1B1 INPP5A MLF2 GSK3A PIGT
PIGU PKP4 KIDINS220 GALP EGR1 OXSR1 GPBP1 CDH26 ST14 RIPK4 PIGP SLC25A52 ARHGEF1 CEBPB PIGV CIC PTPRN2 ARHGEF40 CNEP1R1 RBMS1 SBNO2 OR10G7 FBXW7 DNTTIP1 WRN
PIGL IRF6 TMEM141 PARD3 SRC ERF RABAC1 ATP1A3 MMD2 F11R KLK2 GJC1 ARHGAP29 PRRC2B ADAM30 CHST8 KRT18 KLK6 FNBP1 THRB PAX8 CCNE1 DMRTC2 CHUK SEC23B
WASF2 PLAGL2 XPR1 ZDHHC4 PIK3R2 NDN GPR6 CREBBP PIGW PRKCE MON2 MTMR3 SP3 ADNP ZRANB1 WIZ CYLC1 ARNT RPEL1 MMP15 CCDC71L ANKS3 OR2A12 ELK4 ZNF514
PSG11 PLPP4 PARD6B UQCC2 PCGF1 PANK4 BHLHE22 ZFHX3 HSBP1 TRAPPC6A DOT1L ATF7IP TAS1R2 H4C6 ABCC5 NECTIN2 SETD1B DHX29 SP1 RBM27 PANX3 KSR2 PAGR1 PALS1 SOX17
MATCAP1 PRKACA VPS35L DERL1 ESRRA DCLK2 OLIG3 ZNF443 OR8B2 DDX31 NDRG2 RAB40A HES4 OR52K1 SLC16A7 FAM222A CFC1B C1QTNF12 OR8B4 BHLHE23 SMAD4 EGLN1 KRT12 OR6V1 OR9A2
OR6X1 UQCC1 DKKL1 KLF14 IL5 RHOJ AHR SLC39A14 PHF2 STK11 PIGK BRME1 FBXO11 MIGA2 NRM BECN1 PHF13 TRIT1 CDYL SAMD7 HNF1B RIF1 OR4K14 GRM6 UBE2J2
OGA EMP2 KGD4 PIGO CNBP NXPE4 TTC21A SULT2B1 RER1 AKT2 PRAMEF2 CBLL1 PDLIM7 PAXIP1 MYADM TP53BP2 HSPA13 ASTL ATP13A1 PCYT2 OTOP2 RESF1 SOCS3 MYCT1 ZNF444
MGAT1 PDE8B AGRN ELK1 TPK1 NUPR2 TRIM33 UGP2 CTNNA1 PAPOLA MKLN1 TRIP13 HAS3 UQCC3 CGN SPNS1 PWWP2B MAGI1 PIGC PPP1R12C SP2 RIC8A GALNT13 TMOD2 EID1
EGFR ZSWIM5 PXN SSNA1 TFF3 ADGRA1 OTOS KEAP1 CYTH1 OTUD5 KMT2C FNDC3B DEFB115 PMM2 EFCC1 KDF1 MCTS1 NDUFV2 ENTREP2 GH2 SBK1 ZNF627 RAB3A NFAT5 GRIN2A
LRTM1 SUPT20H SPAG7 SHE DIRAS3 OR5AP2 UIMC1 EPHA10 AGPAT2 UNC13C RAB22A CTSL SLC16A6 STRIP1 METTL22 DHRS2 PRAMEF4 TCEANC2 OR6M1 TADA1 KAT2A MARCHF1 MARK2 CELA3B SHISA7
ZNF75A OR2T8 PIGS NME4 OR14A16 CCNJ GOLGA8N UCN2 ANK2 TP73 OR6C2 C8B IGSF21 SORBS1 RIN3 CTBP2 PTPRE TAF4 COL5A3 ARK2N RNF121 NPAS3 ARL10 ZNF208 STAG2
CCNC AMN PSG8 FIS1 ANP32D CABIN1 ACSL3 ACTR1B SLC34A1 RANBP3 CLDN18 MINDY2 EPC2 BOLA1 GBP4 MORN1 CAMK2D FAAP20 SURF1 GATAD2A ATRX CES1 KIF22 OR8U1 MAPK1IP1L
SAP130 EIF4H H1-6 GTSE1 CPA2 KNTC1 CNN2 SAMD4B AQP2 CNTNAP3 ARF1 SAP30L SLC25A11 MPRIP TAF5L PSG4 OR4D5 CNGA3 KLHL11 PSG5 KRT1 ARHGEF7 APIP TRAF2 HDGFL1
PIP PSMD10 TADA2B DPM1 GZMA CEP350 KIFC2 ATXN7L3 NDUFA10 BCDIN3D

Gene set: JHH1
cell line derived from liver (Cancer Cell Line Encyclopedia)
Link: https://depmap.org/portal/cell_line/ACH-000620
